Gene list: Respiratory system_CT1_NK CD56bright
Species: Homo sapiens
Database: Harmonizome dataset HuBMAP ASCT+B Annotations
Link: http://purl.obolibrary.org/obo/CL_0000938
Set type: cell type
Association: gene-cell type associations from curated genetic association studies
Measurement: association by various assays and literature curation

Genes (8):
- PTPRC (protein tyrosine phosphatase receptor type C)
- IL7R (interleukin 7 receptor)
- XCL1 (X-C motif chemokine ligand 1)
- NCAM1 (neural cell adhesion molecule 1)
- CD53 (CD53 molecule)
- SPTSSB (serine palmitoyltransferase small subunit B)
- XCL2 (X-C motif chemokine ligand 2)
- CORO1A (coronin 1A)
